Organism: Candida albicans SC5314
Source: Gene Ontology annotations
Aspect: molecular function
Evidence codes: IBA biological aspect of ancestor

Genes annotated directly (1):
- MUD2: enables, IBA

Further genes annotated to more specific terms (8):
LSM6 CAALFM_C103370WA CAALFM_C602690CA PRP24 SMX4 LSM7 SNP3 LSM5

GO term: poly-pyrimidine tract binding
Binding to a stretch of pyrimidines (cytosine or uracil) in an RNA molecule.
Identifier: GO:0008187
Parent terms: is a single-stranded RNA binding
Child terms with annotated genes: poly(U) RNA binding (8)
